Gene set: PMC7229173-41467 2020 16199 MOESM4 ESM.xlsx-UP-Unnamed 1
Species: Homo sapiens
Database: Enrichr library Rummagene signatures
Study: PMC7229173
Set type: gene sets mined from supplementary tables of open-access papers
Resource: https://rummagene.com/

Labelled up (34):
- CALHM5 (calcium homeostasis modulator family member 5)
- CMTM8 (CKLF like MARVEL transmembrane domain containing 8)
- COX18 (cytochrome c oxidase assembly factor COX18)
- CPN2 (carboxypeptidase N subunit 2)
- CSTB (cystatin B)
- CYB5D1 (cytochrome b5 domain containing 1)
- CYP2E1 (cytochrome P450 family 2 subfamily E member 1)
- DDIT4 (DNA damage inducible transcript 4)
- DENND2C (DENN domain containing 2C)
- DNAJB4 (DnaJ heat shock protein family (Hsp40) member B4)
- DOLK (dolichol kinase)
- EDAR (ectodysplasin A receptor)
- EGLN3 (egl-9 family hypoxia inducible factor 3)
- ELF5 (E74 like ETS transcription factor 5)
- ENPP1 (ectonucleotide pyrophosphatase/phosphodiesterase 1)
- EOLA1 (endothelium and lymphocyte associated ASCH domain 1)
- EOLA2 (endothelium and lymphocyte associated ASCH domain 2)
- ERCC5 (ERCC excision repair 5, endonuclease)
- EREG (epiregulin)
- ERRFI1 (ERBB receptor feedback inhibitor 1)
- ESR2 (estrogen receptor 2)
- F3 (coagulation factor III, tissue factor)
- F7 (coagulation factor VII)
- FAP (fibroblast activation protein alpha)
- FAR2 (fatty acyl-CoA reductase 2)
- FAT2 (FAT atypical cadherin 2)
- FN1 (fibronectin 1)
- FOXO3 (forkhead box O3)
- FOXO6 (forkhead box O6)
- OTULINL (OTU deubiquitinase with linear linkage specificity like)
- RTL8A (retrotransposon Gag like 8A)
- RTL8B (retrotransposon Gag like 8B)
- RTL8C (retrotransposon Gag like 8C)
- TLCD3B (TLC domain containing 3B)
